Organism: Homo sapiens
Source: Enrichr library Rummagene transcription factors
Set type: gene sets mined from supplementary tables of open-access papers
Resource: https://rummagene.com/

Genes (30):
- ABCB7 (ATP binding cassette subfamily B member 7)
- AR (androgen receptor)
- ATN1 (atrophin 1)
- ATP13A4 (ATPase 13A4)
- BCORL1 (BCL6 corepressor like 1)
- CALD1 (caldesmon 1)
- CFAP47 (cilia and flagella associated protein 47)
- COL14A1 (collagen type XIV alpha 1 chain)
- CUX2 (cut like homeobox 2)
- FAM178B (family with sequence similarity 178 member B)
- FCRL3 (Fc receptor like 3)
- FCRL5 (Fc receptor like 5)
- GPR119 (G protein-coupled receptor 119)
- KCNN3 (potassium calcium-activated channel subfamily N member 3)
- MADCAM1 (mucosal vascular addressin cell adhesion molecule 1)
- MBOAT4 (membrane bound ghrelin O-acyltransferase MBOAT4)
- METTL6 (methyltransferase 6, tRNA N3-cytidine)
- MRPS25 (mitochondrial ribosomal protein S25)
- MYO18B (myosin XVIIIB)
- NDFIP1 (Nedd4 family interacting protein 1)
- RFT1 (RFT1 glycolipid translocator homolog)
- SKI (SKI proto-oncogene)
- SLC37A1 (solute carrier family 37 member 1)
- SPHK1 (sphingosine kinase 1)
- STK31 (serine/threonine kinase 31)
- TBP (TATA-box binding protein)
- TMOD1 (tropomodulin 1)
- TTN (titin)
- ZC3HAV1 (zinc finger CCCH-type containing, antiviral 1)
- ZSWIM4 (zinc finger SWIM-type containing 4)

Set: PMC6687946-hmg-2019-d-00137 Bugiardini R1 Supplementary Table S1 ddz093.xlsx-Supplementary table-Supplementary Table S1 List Of Rare MAF 0 01 Genetic Variants Found With Trio-based Analysis MAF
Study: PMC6687946
